# hyperparathyroidism

Organism: Homo sapiens
Source: Rat Genome Database disease ontology annotations
Evidence codes: EXP inferred from experiment; IAGP association of genotype and phenotype; IEP expression pattern; ISO sequence orthology; ISS sequence or structural similarity

A parathyroid gland disease characterized by an overactivity of the parathyroid glands, leading to an excess of parathyroid hormone in the body.

Genes annotated directly (14):
- ALPL (alkaline phosphatase, biomineralization associated): IAGP from ClinVar PMID:10332035
- CASR (calcium sensing receptor): EXP from CTD PMID:11589681; IAGP from ClinVar PMID:19179454; ISO PMID:12671052; 1 more
- CCND1 (cyclin D1): EXP from CTD PMID:21541686
- CDC73 (cell division cycle 73): ISS from MouseDO
- CYP27B1 (cytochrome P450 family 27 subfamily B member 1): ISO PMID:11416220
- FOXG1 (forkhead box G1): IAGP from ClinVar PMID:19564653
- GATA3 (GATA binding protein 3): IAGP from ClinVar PMID:14985365
- GNAS (GNAS complex locus): IAGP from ClinVar PMID:11600516; IAGP from ClinVar PMID:11784876
- MEN1 (menin 1): IAGP from ClinVar; IAGP PMID:16563611; IAGP from ClinVar PMID:20566584; 3 more
- MET (MET proto-oncogene, receptor tyrosine kinase): IAGP from ClinVar PMID:25741868
- MYC (MYC proto-oncogene, bHLH transcription factor): IEP PMID:17047023
- PRELP (proline and arginine rich end leucine rich repeat protein): IAGP from ClinVar PMID:25741868
- PTH1R (parathyroid hormone 1 receptor): EXP from CTD PMID:11014383
- TRPV6 (transient receptor potential cation channel subfamily V member 6): IAGP from ClinVar PMID:25741868

Further genes annotated to more specific terms (18):
COL4A4 PTH MIR30E CRP VDR ACP5 ENG ABCG2 TNFRSF11B CCN6 ZFX KL GCM2 PIN1 CDKN1B IL6 PTGER2 PTGS2

Identifier: DOID:13543
Parent terms: is a parathyroid gland disease
Child terms with annotated genes: primary hyperparathyroidism (10); secondary hyperparathyroidism (16); Transient Neonatal Hyperparathyroidism (1)
